# Autoimmune thrombocytopenia

Organism: Homo sapiens
Source: Enrichr library DisGeNET
Set type: genes associated with a disease
Resource: https://www.disgenet.org

Genes (75):
ACP5, ADA, ANP32B, BMI1, CASP10, CD19, CD40LG, CD44, CD72, CD81, CD86, CDR3, COMMD3-BMI1, CR2, CRP, CTLA4, FAS, FASLG, FCGR1A, FCGR3A, FCGRT, GALC, GP1BA, GP9, HAVCR2,
ICOS, IDO1, IL10, IL17A, IL17D, IL17F, IL18, IL1RN, IL2, IL21, IL23A, IL23R, IL27, IL33, IL4, IL9, ITGB3, KDM6A, KMT2D, KRT20, MIR130A, MIR146A, MIR200C, MIR409, MPL,
MRC1, MS4A1, NFKB1, NFKB2, NLRP3, NR3C1, NRAS, PNP, PRKCD, PTPN22, RHD, RUNX3, SEMA6A, STAT1, STAT3, TLR4, TNF, TNFAIP3, TNFRSF13B, TNFRSF13C, TNFSF12, TNFSF13, TNFSF13B, TPP2, VDR
